# epithelial tube branching involved in lung morphogenesis

Organism: Homo sapiens
Source: miEAA, miRPathDB GO Biological process mature

microRNAs (7):
hsa-miR-452-5p hsa-miR-3619-3p hsa-miR-199a-5p hsa-miR-875-5p hsa-miR-206 hsa-miR-200a-5p hsa-miR-138-5p
